Organism: Homo sapiens
Source: DIANA-TarBase v9

Targets supported by Luciferase Reporter Assay, Western Blot (1):
- PRDX1 (peroxiredoxin 1)

Targets supported by PAR-CLIP (6):
GRID2IP, LSM14B, MINDY2, NOL4L, OSTM1, RNF187

microRNA: hsa-miR-510-5p
